# microcephaly and chorioretinopathy 3

Organism: Drosophila melanogaster
Source: Alliance of Genome Resources disease annotations
Evidence codes: IEA electronic annotation

A syndrome that is characterized by congenital microcephaly and chorioretinal dysplasia associated with poor vision and nystagmus and has material basis in compound heterozygous mutation in the TUBGCP4 gene.

Associated genes (1):
- Grip75 (Grip75): implicated via orthology, IEA based on TUBGCP4 (Hsa)

Identifier: DOID:0080107
Synonyms: AUTOSOMAL RECESSIVE CHORIORETINOPATHY-MICROCEPHALY SYNDROME; MCCRP3; Microcephaly and Chorioretinopathy, Autosomal Recessive, 3; TUBGCP4-RELATED CONDITION; TUBGCP4-RELATED DISORDERS
Parent terms: is a autosomal recessive disease; is a Microcephaly and Chorioretinopathy
